Gene list: heart looping
Species: Homo sapiens
Database: Harmonizome dataset GO Biological Process Annotations 2025
Description: The tube morphogenesis process in which the primitive heart tube loops asymmetrically. This looping brings the primitive heart chambers into alignment preceding their future integration. Heart looping begins with dextral-looping and ends when the main regional divisions of the mature heart and primordium of the great arterial trunks become established preceeding septation. (Gene Ontology, GO_0001947)
Link: http://amigo.geneontology.org/amigo/term/GO:0001947
Set type: biological process
Association: gene-biological process associations from curated gene annotations
Measurement: association by literature curation

Genes (39):
- CCDC39 (coiled-coil domain 39 molecular ruler complex subunit)
- SRF (serum response factor)
- FOXH1 (forkhead box H1)
- HAND1 (heart and neural crest derivatives expressed 1)
- TGFBR2 (transforming growth factor beta receptor 2)
- ZIC3 (Zic family zinc finger 3)
- PRKD2 (protein kinase D2)
- STIL (STIL centriolar assembly protein)
- ENG (endoglin)
- NPHP3 (nephrocystin 3)
- DVL1 (dishevelled segment polarity protein 1)
- DVL2 (dishevelled segment polarity protein 2)
- TBX2 (T-box transcription factor 2)
- SOX17 (SRY-box transcription factor 17)
- DNAAF19 (dynein axonemal assembly factor 19)
- APLNR (apelin receptor)
- MESP1 (mesoderm posterior bHLH transcription factor 1)
- GATA4 (GATA binding protein 4)
- MEF2C (myocyte enhancer factor 2C)
- TBX20 (T-box transcription factor 20)
- MKKS (MKKS centrosomal shuttling protein)
- BBS7 (Bardet-Biedl syndrome 7)
- NKX2-5 (NK2 homeobox 5)
- SHH (sonic hedgehog signaling molecule)
- MICAL2 (microtubule associated monooxygenase, calponin and LIM domain containing 2)
- IHH (Indian hedgehog signaling molecule)
- FOLR2 (folate receptor beta)
- SMOX (spermine oxidase)
- NDRG4 (NDRG family member 4)
- VANGL2 (VANGL planar cell polarity protein 2)
- BBS5 (Bardet-Biedl syndrome 5)
- SOX18 (SRY-box transcription factor 18)
- SETDB2 (SET domain bifurcated histone lysine methyltransferase 2)
- FOXN4 (forkhead box N4)
- DNAAF1 (dynein axonemal assembly factor 1)
- CCDC40 (coiled-coil domain 40 molecular ruler complex subunit)
- DLL1 (delta like canonical Notch ligand 1)
- AHI1 (Abelson helper integration site 1)
- NOTCH1 (notch receptor 1)
